HN
Homo sapiens, Enrichr library ARCHS4 Cell-lines

Set type: genes most highly and specifically expressed in a cell line or tissue across uniformly processed public RNA-seq samples
Resource: http://amp.pharm.mssm.edu/archs4

Genes (2395):
DNAH12 OLIG3 DBX1 BIRC2 GRIN3A CDC42P1 SRD5A1 ACVR1C N4BP2L2 CYSLTR2 CDK4P1 MTND6P18 SP8 ZNF681 TLR1 GTF3AP1 TGM1 ESRRAP2 FAM180B CLEC4A MCHR1 MSS51 H3P38 NDUFA8P1 ASPA
SLC7A8 ISG20 KLHDC8A RFX4 TTC9 RBM44 GXYLT1P4 CD4 NHLRC3 DDX60L HAPLN1 SEPTIN1 BTLA PARP15 LARGE1 BNIP3P38 DSG1 ADAMTSL4 IGLV4-60 ADH4 BPIFB9P SCML4 CD24 WFDC11 KCNK17
RARS1P1 ENKUR THAP12P7 ZNF101 RGS1 CLRN1 ACKR4 CLDN10 BNIP3P25 ZNF572 CYP2C18 PLET1 COL11A1 PARP11 HCAR2 DPPA3P1 IFIT1 NENFP1 MTND4P15 GAD1 AKAP3 FXYD6 LGALS9B CNTN2 ACP7
TEX9 RPL7AP65 CCL18 FAS SPRR2F GJD4 SHISAL2A RGS6 KLF7 CFAP43 SPRY4 NUTM1 TMPRSS4 MMP27 DHRS9 BLZF2P KRT24 MTND2P26 THEMIS2 KATNBL1 ENTPD3 LYPD5 ALOX12P2 ACSBG2 SMIM35
VRTN ASTN2 GPR34 FDX1P2 TXNP6 GRIA2 ENC1 JPH4 VCPKMT SLC37A2 HSH2D THBS4 IGSF6 IGHV4-39 RPL7AP2 SLC28A3 RSPO1 TCAF2 CLIP3 ZNF480 PPM1B TTC23L DIS3 KPRP PDE5A
SYT6 GARIN1B IGKV1D-17 KLK13 MTCO2P15 CLEC4E ELN RAB7B OR13Z3P NDUFA3P2 MMP10 TXNDC8 FPR3 OR2H5P TMEM255A HCG4 SERPING1 KIF5A MTND4P32 RPL23AP40 CBX1P1 L3MBTL1 CHIT1 IAPP CIBAR1
LGALS7 ATP6V1G1P7 ADHFE1 ZC3H6 ENDOU NRXN1 IL36RN NUP54 GCSAM CBLC IGHG1 PKD1L3 FAM131B CAPNS2 NFE2L3 CNGB1 GBP6 CD247 TMEM200A TMEM132B HTR2B RNF222 RAB2B M1AP ECM1P2
EPHA1 TLR2 ZNF345 GPR143 SLC9C2 SLC24A5 TAS2R8 DOP1A POU3F4 ZNF207 HAAO S100G TAS2R41 CD180 RPSAP13 MTND4LP7 HEATR9 CD2 UBA7 CTXN3 CCDC17 ODCP UBE2L6 SPRR3 CD200R1
JCHAIN HSD17B7P2 SPIN3 CYYR1 ERMN HADHAP1 HTR7 MTND2P21 COX6B2 KLF3P1 NLRP7 USP44 WHAMMP2 TMEM183AP1 PABPC1P7 LILRB2 IVNS1ABP HMGB3P21 TRBV14 ENPP2 RAB41 AGBL3 ADGRF4 EGR2 CCND2
POU5F1P3 CYP7B1 WDR49 ALOX12P1 HMGB3P24 CLEC12A ZKSCAN8P2 FAM153A SLC9A7P1 IFNA5 SNX5 LATS1 OR2K2 HNRNPA1P68 ACTR3BP4 ILKAP IGHA1 FABP7 ITGB1BP2 RPL31P52 UNGP3 MMP20 OR13H1 GVQW1 BEST4
DLX5 ZNF501 STMN4 WFDC12 PHB1P9 NT5C1B INPP5D CHRNB2 GJA5 KDM4D KDR OR7E59P AKAP17BP PRPS1P2 ZNF773 CLTRN CXCL9 MTO1 PTAR1 KCTD14 PNLDC1 TPSAB1 FGF7 PLXNA4 DNALI1
ATXN3 IPCEF1 MARCHF1 ZNF486 GPR31 KARS1P1 GZMK ZNF334 PCP4L1 OLA1P3 FDPSP3 RNF175 SOX1 TEX13D TMPRSS11E TAS2R6P ZNF852 CLLU1 JAKMIP2 FAM135B MTND5P26 ST6GALNAC2 CYP4A11 CSF1R IL1RAPL2
RBM39 ITGB6 TGM6 GPC4 RSL24D1P8 NDUFB11P1 PTGDS CYP46A1 FAM25BP PRELP ZNF708 LEAP2 ZGRF1 FRZB CD36 RPL3L PROX2 KSR1 GADL1 WTAP SIGLEC8 RPL31P60 ADCY5 PTPN5 GJA1P1
GJB4 MTCYBP32 APOBEC1 ST13P11 CT45A11P RTL9 MEX3C RPL39P6 UQCRFS1P3 AKR1B15 HSD17B7 PDC MTAPP1 ACSM2A TMEM220 ZNF224 ETV7 CNTNAP5 ZNF559-ZNF177 FAT3 ZNF304 SGO1P1 SH3GL1P1 PAIP2B STEAP4
SCN2A TRIM71 HSD11B1 TENM4 DNHD1 SERPINB9 IL2RG CXCR1 SLC25A39P1 MTND2P2 HMGB1P19 MUC21 SLC22A15 HTN3 KRT78 YRDCP2 GSPT2 CMKLR1 ADH1A CTNND1 ORC4 BNIP3P39 MED17 SOX2 VCAN
SHISA9 SLC10A5P1 IFNA21 FGF14 ZKSCAN8P1 TEKT2 EPB42 CCL4 CHIAP3 KIR2DL3 NSUN7 MTND1P6 TMEM182 SPRR4 GSX2 IGHV3-53 CAPN6 ZNF264 NFKBIZ DOC2B CTSS TEX26 RPS16P5 COL5A3 ATE1OSP
FST MDFI SMCO3 ST8SIA2 PAK3 ZNF597 ZNF528 ADH7 VCAM1 FCGR3B CNGA3 HNRNPA3P2 ARRDC3 SCGB3A2 DCT ZNF430 SNAP23P1 TMEM196 ZSCAN30 HACD4 MDM2 RANP4 MOB3C SACK1C TUBB4BP2
ODF2L IL7 MTND2P32 FHDC1 ZP4 CCDC190 ZNF805 SORCS3 NID2 DYNLT2 C1QTNF7 BCL2L14 BPIFC EIF5P1 GPR19 ZNF365 HYCC1 DEFB103B CYP27C1 ZNF596 KCNK10 FZD10 CEP95 DIRC3 SIRPB1
SLC9A3P3 EFCAB8 CNTN6 RTP4 GNAI2P2 ZNF443 DNAJC27 ADGB ST13P14 RPAP2 SNX31 DNAI4 BTG4 FOLR2 HCK NTAN1P2 PRPF39 VN1R108P ARL14EPL RPL36AP15 OR52B2 CFAP69 GNLY VSTM5 ICOS
PLXNC1 SLC15A5 CNEP1R1 IGHV1-24 TMC3 GRM8 TREM2 DACT2 FCN3 SEC14L5 MORF4L1P4 TIFAB OPN5 ZNF493 HYAL6P NMNAT1P1 RRH TNFRSF13B CLEC4D PANK2 POPDC2 PKDREJ SOX15 LAX1 UNC80
CRIPTOP6 ZNF112 TMPRSS11BNL MTND5P2 NXPE1 GAL3ST4 FAT2 HLA-DQA1 ZNF491 THBS2 IFNA20P CLCN1 ANGPTL1 PAIP1P1 RNF146 SEMA3A IGHV3-33 FNDC3CP POC1B KCNJ9 RASL12 TP53INP1 DNAI1 LSM8 DNAJB5
FAM217A FCGR1BP BCO2 NHSL2 IST1 ATP10B MTCO1P29 ZNF826P BRD7P5 MAP2K4P1 METTL24 MCF2 KDF1 ILDR2 KLRC4 GOLGA2P11 RPL36AP48 LAMP5 SKINT1L VN1R83P SLC32A1 MED28P1 TAS2R30 ST8SIA5 EBAG9P1
KLK9 TAPBPL LINGO2 GYS2 PROM2 INTU OR2B8 MALT1 RPL21P23 ADAMDEC1 CD40LG NLGN4X IFNW1 CADPS2 SERP2 SCEL CENPCP1 CCR5 CXCL10 DPRXP1 NAIP PKMP3 LGALS9 VN1R1 RGL1
MTMR7 FNTA SPATA6L EGR1 CADM3 CCL17 ABCA13 PTCHD4 HESX1 C9orf72 LRRC25 VN2R1P DOCK3 VWA3A CCDC73 FCRL3 PPBP DTX4 FRK LDHAL6A KRT8P29 B3GAT1 CSMD3 CTXN2 TNR
CLEC6A HINT1P1 PLXDC1 SPIN2A CASP14 ETV1 ST13P12 MTND4P23 TAGLN3 CELP LRRC10 IDO1 CCDC148 CIMAP3 NR2C1 ANKRD6 ADGRE4P CLK1 CD14 IGF2BP2 FABP5P5 IL1B FAM9A HPGDS CEMIP
SPP1 PP2D1 HLA-Z IL36A RGPD1 SUMO2P18 OR7E100P ZNF726 HLA-DQB2 GZMH LRRC66 MAGI2 OR4C6 SPDYE22P ALKAL2 RPS20P15 USP33 LTF ACAD11 CCR4 OR11H4 OR2A13P S100A12 GALNT17 SLFN12
DENND2B SLC25A6P5 KLK6 PIGFP2 NAP1L5 PRCD MTND5P16 MX2 ZNF671 IFNK RSPH4A RPL21P54 HMGN1P24 ACOT11 MYL3 COP1P1 TMEM132C AFAP1L2 LAMP3 RAP2B ADGRF2P TNS4 LIPK GCSHP4 IRF6
ZC2HC1B TAGAP ZNF594 CLUHP10 CHP2 CCK SUPT7L IL16 OTUD4P1 IGHM FBXO5 AZIN1 CXXC1P1 CRHR2 GBP4 DNAJC19P5 TMEM176B ZNF226 NHS LLPHP2 NDUFB9P1 MTCO1P19 RNF113B SNX6P1 MBL3P
SEPTIN14P12 ABO KRT1 KLF7P1 EPPIN HERC5 DNAJA4 BEX1 IGBP1P4 IFIT3 IGFL2 ZNF840P LILRA1 KATNAL2 TMEM178A ARMCX5 ABHD12B ZMAT4 PALB2 SLC25A20P1 CRYGS SOD2 TBC1D3P5 MGAM ZNF451
TIGD1 UBE2D3P2 FNDC9 MPEG1 GPR50 PHF20L1 GUCY2F SFTPD WEE1 SLC35F4 NPHP3 COLQ ZNF608 MYBPC1 IGFL3 TRAV8-2 TIAM1 PRADC1P1 RPL7P14 RPL36AP53 ACE2 SLC17A6 IGLC2 MYH15 SPRY2
SYF2P2 FUT3 NCCRP1 KRABD5 PARVG HSPB2 AOAH CTAGE15 CIBAR2 SORBS1 TRIM31 SFRP1 ADGRG4 C1QC CEACAM20 NANOGP1 ADAM33 ADAM21P1 MANSC4 PCDHGC4 SRSF10P1 KLHL4 KBTBD8 ZNF549 PRELID1P3
KRT36 COX4I2 PIK3R6 TRBV27 IRF9 TMEM260 HMGB1P13 PPM1D RNF212B TMPRSS11A GMCL1P2 HCG22 CLIC6 AGPAT4 SOX14 RSAD2 EFCAB6 UPK1B REC8 DYDC2 GHRH HK3 CH25H MIER3 FTH1P24
PTPRZ1 CST7 SLC25A14P1 CLDND1 POTED DPYS SPAG17 IL1A ZNF43 KLF8 GCSAML RPS7P3 BAAT KCTD4 HLA-DRB4 PIK3C2G IKZF4 CA3 KHDRBS2 RPTN DRC9 CPXM2 TAS2R7 TSPAN2 IFIT2
ADGRF5 LCE3E DSG4 REL B3GALT5 ITGBL1 CCL13 CHRDL1 TAS2R62P ACER2 SPANXN3 ZBED11 ZNF417 S100A9 GOLGA2P1 ZNF709 WDR82P2 ARL4AP2 HS3ST2 LIPN LRRK1 DNM3 ZNF80 CAPN14 MTND3P23
CDH3 PI15 TAS2R3 NECAP1P2 MNDA C1QA TFDP3 ZNF211 GRM5 OR10H1 OR2AO1P ETAA1 OR56B3P AMPD1 CNGB3 GPR78 ST8SIA4 B4GALNT2 ZNF561 LILRB4 VN1R67P PLN CNTNAP2 POU1F1 MTCO1P8
MTCO3P23 CTXND1 CSTA ZNF134 MIA EBLN2 GRM2 SMARCE1P3 MAPK13 ZNF267 NWD2 ITIH5 KLHL28 SPINT4 IGHV3-73 ANKRD10 BNIP3P10 SDS EMBP1 TFCP2L1 ADCY2 SOS2 MFAP4 TAF9BP1 GOLGA2P9
KANSL1L TMIGD3 NRAP FMO4 PGAP4 SMOC2 NAP1L3 PRR13P4 CLEC1A OR9A1P TMEM132D EMCN GATM TRAT1 PSAT1P2 RPS3AP3 CDH5 BNIP3P40 DACT1 GJA1 GJA9 SUPT20H HIF1A ATL1 GSX1
NODAL HHIPL1 MFSD6L HMGN1P7 OR5K2 MTCYBP3 CHODL APCDD1 HLA-DOA SNURF NTRK3 GPR151 RNF149 THAP12P5 GLRA2 CCDC13 COL1A2 GLT1D1 UNC5D MRPL42P2 MRPS33P2 CTBP2P2 RPL21P121 XAF1 TTC14
HMGN1P33 RPL21P3 CHIA GSTM5 ADAM3B DDX43P1 RTP1 KCNAB1 ANKRD26P1 LARP7 ACKR5 SPATA12 VNN3P AASS SEMA5A SHC4 YY1P1 TVP23CP1 TRAF3IP3 ABCD2 C1QB RNGTTP1 NTS SECISBP2 PCDH15
POTEB NDUFB5P1 KLHL32 BEAN1 SLC22A2 DDHD1 KLK11 FEM1C ARHGAP15 IGLV1-41 MEPE PTAFR SLC2A3 PODN ESR2 ADAMTS9 ZNF649 STRCP1 PLAC8 FRMD7 ZBTB1 IFI44L UCP1 RBBP6 OR9A3P
WFDC2 AZIN2 SULT1C5P HSPA8P19 FABP2 GNRH1 CDH26 LY6G6C SLC18A1 ISLR PCNPP5 RGPD2 OAS2 MRE11P1 AZGP1P2 SMTNL1 NTRK2 SZT2 KRT18P4 STATH ACOXL SMG1P2 CD6 DLGAP1 H2AZP4
DNAI3 TPD52L3 SPRR2A PKD2L1 NMBR OLFML2B FAM20A LRATD2 SLC2A12 OR1F12P TMEM95 PLA2G7 CCDC162P ADPRH LDLR ZNF154 SNX16 ADGRL2 CABS1 ZIC4 IL33R ZNF812P TRAV19 MUC20 WDPCP
KPNA5 CSRNP3 OR5E1P GDPD2 RGS8 ACSBG1 OXGR1 ZBP1 RIGI ZNF20 RAB28P5 GRID2 HAVCR2 MUC4 MRPS31P5 DDX4 BCAS2P2 CYCSP55 REG1A PKHD1L1 KCNS1 GPR171 TRIL KLK5 SLC13A4
SLC15A3 PAICSP1 CRNN FNDC7 CYP2C8 MDH1B TRIM22 TOPAZ1 LZTS1 UTS2B QTMAN BTG2 TERF1P5 CD101 PGLYRP3 IGLV6-57 ABI3BP PLG GPR15 ZNF654 TMEM39A TRAC FGD2 AP1B1P1 TBC1D8B
PDE4B PMS2P11 ATP1A2 CLEC9A KERA MTND4P19 MTCO3P44 EGR3 CD200 OR2A2 LRRC4 IGHGP PNPLA5 CTSV CAPRIN2 NKTR KCNA5 TPRXL AKR1D1P1 RPS14P8 LSAMP TTC22 CASP1P2 KCNV1 PGAM1P3
SUCLG2P4 GAL3ST3 CLIC5 SLC7A3 FCHSD1 SRRM5 LIPG TBC1D32 FCRL1 RPS2P41 ANKUB1 DCN AMN1 SPRR1A FBXW7 FPR1 HNRNPMP1 GRHL3 SLC10A6 ZFP90 SDHCP1 GALNT8 SPATA16 SPDYE20P MUC20P1
NADSYN1 MITD1 ACCSL HNRNPA3P9 RPL17P19 LST1 FCRL5 PKD1L1 CABP1 ZNF117 IGHV1-46 PTPN22 EDA2R MTND1P16 TMEM40 IGFL4 USP53 SPRR2B TCEA1P4 ZFYVE26 GABBR1 SLAMF6 ODF4 ZNF416 LTV1P1
ZNF558 CFP SDR42E1 ZNF197 SLC12A1 FNBP4 FSIP2 OLFML3 TRBC2 NAALADL1 GRIA1 HEPH CTSK ZNF519 HTRA4 SETP17 POU2AF1 LRRTM4 S100A8 EPHX3 OR8R1P CRYBA1 BTBD18 MYLK4 N4BP2L1
CLCP1 PLA2G4E ZNF564 TMEM154 SLC26A5 CCL11 NANOGP2 MORC1 CAMK4 TAC4 RPL23AP64 CBR4 SMCO1 ADH1B PREX2 SELP ZIC3 MAPK10 LGALS9C THSD7B PCDHGC5 CDH20 RNPC3 TMPRSS11F C2CD3
ADAM21 RUFY4 OR11H6 TRPM3 ZNF423 ZNF577 DNAI2 MTATP6P15 ENO1P2 MIOXP1 CCNT2 LY75 NMNAT1P3 PCYT1B CCDC30 MTCYBP28 CD8A HSPE1P13 IQCF1 CLEC17A CD80 ADGRV1 PATL2 PRDX3P1 ZNF563
RPS20P31 EIF1AXP2 WFDC5 LRRN1 CTNNA2 APOBEC3G MTND6P32 CDKL2 RSRP1 ATM TEX13B GOLGA8J PSTPIP1 HLA-DQA2 DIRC1 STARD4 OR11M1P TGM5 ZNF658 GABRR3 IGLV1-51 TSPAN11 KRT31 ZNF470 TMPRSS11B
ZNF730 LIX1 CACNA1C KLRC1 LRRN3 LSMEM1 FDCSP COL6A6 ALPL ADAM32 ANXA8 RBM46 CDKL3 RIT2 RFPL3 ZC3H11D SUPT4H1P1 IMPA1P1 MASP1 SOCS6 EVC2 SLC25A2 ANKRA2 HMGN2P30 APOL6
RBPMSLP PMP2 STK33 SFRP4 MMP9 CCDC122 TLR4 FTH1P25 PAK6 FAM110C SLC6A17 CEACAM3 TMSB15B RPL23AP23 EDNRB MTCO3P19 ANKRD22 MTNR1B IGHG3 ART2P EIF2AK3 FPGT-TNNI3K EGLN1P1 PTPN2P1 AUTS2
OR2A42 RASSF4 SMIM18 IL2RB SEPHS1P7 ZNF878 TSSK4 PLA2G3 MARK2P4 TCP11X2 FAM25C IGLC1 ZNF223 RELCH ZC3H12C HLA-DPB1 B3GNT2 IGLV3-1 THRSP SNRPFP4 PLEKHG6 ZKSCAN8 SPRR2G ALDOB HMGN1P8
PDHA1P1 PXDNL H2BW2 P2RY14 IGHV4-59 RCBTB2 ATP5F1AP10 TBC1D29P OSTCP6 CARD11 TRBV29-1 ZNF663P CHIAP1 ZNF853 DGKI SCN8A DAPP1 FAM169A DCX KRT43P REXO1L1P ATP9B ORC6 EPSTI1 LRRC39
RGMA CLDN20 MRPS10P2 MMP12 EPYC ST13P20 MIX23P3 TBC1D28 LAG3 RPL7L1P10 SWT1 NLRP2 ANKDD1B GSTA8P SLC2A14 SV2A PGBP IGHA2 VWA3B VNN1 ZFP57 GPM6B SERPINB13 TBCK ABCA4
IPO5P1 HMGN1P3 ZNF738 IGLL5 SIGLEC1 MMP19 ZNF256 LRGUK OR52P1 CYTIP INPP5F FEZF1 MOXD1 EQTN ACTRT1 KLHDC2 CCDC39 PCDHGB9P AOX2P KLKB1 OR5AU1 LHCGR SEPTIN4 SLC2A3P4 MAB21L3
RGS13 PCBP2P1 RAB19 ZNF160 NFX1 FCGR1A VDAC2P1 OR5P2 NNAT A2ML1 DNM1P38 CRCT1 FGL2 FAM25A RPL27P12 CYCSP52 SLC31A1P1 GPR61 CFB IL1RN AKAP7 ADAMTS16 TLR12P OR7E158P CGRRF1
CALML3 CD86 KRTDAP IDI2 IGHD CARF P2RY13 GPR179 CBLL2 PRPF40A GPCPD1 PDGFRB RBMS2P1 SLC39A2 NKD1 KRT13 ACKR1 CDC42EP3P1 DUOXA1 IQCF3 RSRC2 CYB5R4 DKK4 RASGRP1 OR7E161P
CNTN1 CEACAM4 IGKV3OR2-268 CLXN KLK7 TBC1D3L KCNE4 QTRT1P1 SLC34A2 EEF1B2P7 SMG1P7 CFAP144 DUTP6 TRAPPC6B GRHL2 RPL13AP NUDT16L2P ZNF670-ZNF695 PAX3 CALB2 XDH CRIPTO TEX21P RPL34P21 TGM3
KRT16P6 APLNR UBE3A SLC10A1 GCNT7 NUS1P2 STX19 POLR1HASP KLHL3 SLC2A5 CLEC10A LMX1A LRRCC1 CMA1 SMAD2 SOX21 RPS2P44 BMS1P10 PDZRN4 RESF1 PPIHP1 HMGB1P14 IL12B MBL1P ATXN7
ADCY4 NEDD4 MRPL9P1 MCL1 TRIB2 MMP2 FMO1 LAMA2 LILRA3 IL17F MYO1H IL2RA MTCO3P29 DMP1 SEZ6L KLRF2 CCNL1 SRP72P2 CCR2 FAM133A CD300E SNX20 FAM76B CPXM1 RFX8
ZNF658B COX6CP1 DLG2 JAML IGKV1-33 NLRP3P1 KLRB1 CST6 TTC34 SPON1 CXCR2 HSD17B3 RAMP3 FAM169BP SLC9C1 ZNF705A SYN3 TMEM215 OR2A14 TIGIT HMGCR GLYATL3 PIM1 ZNF484 ITK
RSPO4 DPY19L1P2 PSMD10P1 RGPD6 FCN1 GGNBP1 SERPINB3 SLC45A2 WDR86 ARR3 TCHHL1 WFDC6 SEMA6A C5AR1 NPAP1 FAM228B MTATP6P17 SFRP2 RPL5P21 SLC6A1 NCF4 C1orf116 PLA2G4D ANOS1 RPS6P16
PLGLB2 ADAM20P1 KCNIP4 CDH1 SEC16B IGHG2 HES3 MASP2 DEFB109D SH3YL1 PPP1R17 DEFB103A ZSCAN23 LDHAL6B GPRC5B MROH3P CCDC69 KLK12 THY1 LRRTM3 SLC5A12 DSG3 PCDH12 PM20D1 VANGL2
MICU3 CREB1 ZNF652P1 SYNPR USP37 CLEC5A CNTNAP3P1 CLOCK DZIP3 SLC15A2 KRT16P5 NIPA2P4 OLFML1 DIO2 CLCA2 SOD1P1 ZNF418 PLVAP ACSL5 RNASE6 NPAS4 YRDCP1 FBXL5 PTH SOCS3
ANKRD45 HHLA1 FBXO15 TMED6 GOLGA2P8 IFI27 DYNAP RNF180 PHLDA1 TRIM55 CCDC83 MSH4 SALL1 MRPL53P1 SLC1A6 PRDM7 SLC44A3 SEC31B RPS3AP23 GRIA4 PRDM14 CDSN THUMPD3P1 CD163 ADGRF5P1
AMPD3 RPL7P49 SRSF5 RORA CASP10 SELE PELI1 NLRC4 TRIM17 CCL19 TMEM176A MAB21L4 FGF1 ATP1B1P1 ZNF439 ZNF17 GABRP SLC6A2 MX1 TRA2B YPEL4 GAP43 DYTN BNIP3P24 ZFAND4
FGD6 KRT8P6 IRAG1 TLR8 TRAPPC3L TMEM119 CXCR2P1 CEP43 ABCA9 GAD2 CASQ2 SNAI2 GPR55 KRT16P2 SIGLEC9 REM1 ARMCX1 LDB2 ATP5PBP1 ST8SIA3 APELA ZSCAN26 SPAM1 PLCXD3 FAM181B
DMTF1 RTKN2 TEX38 PDZD9 TECRL DPYSL3 TMPRSS11GP DNAH11 ZNF562 CERS3 GLIPR1L1 CFAP61 PIEZO1P2 LHX5 MMP13 APOL1 ARHGAP40 ASB3 COL10A1 PGA4 CIMAP2 KLHL10 SHISA6 HMGB1P7 RGSL1
NOPCHAP1 OR2H2 GBP5 POU5F1 CLHC1 CPVL PATE4 PTHLH USP26 SMARCE1P1 NAT2 VN2R3P FHL5 MTCO3P40 ACMSD FTO RNASE9 CFAP100 BASP1P1 RAB5CP2 MYCN BDP1P ZNF655 OPRM1 SACK1F
PRKAR1AP1 ZNF547 KATNBL1P3 OR13C3 CPZ AK3P3 KRT6A DCC LIN28A OTX2 ZNF559 PCDH18 GRIA3 ZNF699 DNAJA1P4 MAL ZBED8 BNIP3P8 BCO1 LMOD2 EGFL6 TXNL1 SIGLEC30P KLRA1P VTA1P2
SUPT20HL2 CCR1 WNT7A MARCHF7 TMEM45A LRTM3 ITGA9 SLA ZNF846 RSPO2 APOBEC4 RBM17P1 EPHB3 MYL6BP1 GNRHR NHLH2 PTPRT BAZ2B MTND1P36 LEFTY1 CYP2C9 CBX5P1 NUAK2 SESN3 CCR8
PLA2G2D NTAN1P3 CSRP2 DUSP6 LILRB5 FAF2P1 SLC14A2 RPL23AP50 NDEL1 LRRC7 CDK15 PLEKHA7 MTATP6P19 PDE6C TXK LCT HSPE1P28 LRRC38 SLC22A23 MS4A6A CLDN6 PRSS48 ARMCX4 CCDC146 ABCA6
ACSM6 SLAMF8 CD38 ACSS3 OMD SERPINB12 BTNL2 MTMR10 ADAM28 ITPRID1 SLCO4C1 TNN RPL7P53 PSMC6 SCML2P2 A4GNT MIPOL1 RGR ATP8A2 ZKSCAN7 ZFP42 RBM5 TMPRSS11D CLEC1B OR2B3
RGS17 TEDDM1 ZNF93 ALOX12 WEE2 FCER1A LCK FILIP1 MCM9 RRN3P1 SH2D1A METTL15P3 SHC3 MPPED2 OR56B1 APOL4 RPS27L F13A1 AADACL3 IGHV3-13 MT1P3 GPR156 ASB17 LRRIQ4 PTN
DCAF17 BEST3 RNASEL SLC10A2 S100A7A TNFSF8 RIC3 NCAN KATNBL1P2 GCM2 CD40 KALRN UBD ADAMTSL2 TBCAP3 DRC1 ALOX15B HIGD1AP6 DUOX2 PWWP3B MAP3K19 OR2A9P SMAD4 ZNF107 OR2B2
TIMM9P1 SOST STK3 NME9 TESPA1 NANOGP8 LRRC77P SEMA7A RIMS3 CARD17P TMEM169 UBE2U TNFRSF17 PIPOX CALB1 ADORA3 JAM2 SLCO2B1 MORC4 PPP3R2 OR11I1P GJB6 CCDC82 ECEL1P1 CPXCR1
DPT ST6GALNAC5 IGHV3-66 SETP9 SPMIP9 KRT16P3 MKI67P1 GPBAR1 CPA3 RESP18 ELF2 ADGRG3 DGKA NUFIP2 CKMT2 KDM4E RCAN2 CKAP2P1 ZNF431 EFCAB9 L2HGDH LRATD1 MYSM1 WNT2B DRC11
NT5DC4 MMRN2 PCF11 LYPD2 MYH2 ANKRD36BP2 ZNF92 RIMKLBP1 WASH5P KIAA1328 CRYGN CTLA4 CCDC102B ERV3-1 SPMIP10 S100A7 SSXP10 RPSAP38 KIR3DL1 CLK4 ELAC1 TNFSF14 MTCYBP24 ABRA COX7A2P1
GPR87 MS4A1 AQP7 FYTTD1P1 ATG12P2 TMEM200C PLGLB1 THEMIS VN1R81P LRRC3B PLP1 ZFP36L1 IL12RB2 ZFAND5 DGAT2L6 SLC60A1 B3GNT7 POLI STAT4 IGHV3-15 ST13P16 GPRASP1 IGHG4 KCNB2 ENPP5
CCDC172 OR4D1 EIF4A2P2 FCGR3A EIF2S2P5 CLN5 ZNF620 FASLG RGS5 IL1R2 SEMA5B FOS CDC50B GPR84 CCDC90B GZMB IGLV1-36 ADAMTS12 CNGA1 RIMS2 PRSS8 GSTM2 LHFPL5 ZNF589 LGALS7B
TAS2R60 UPP2 PRR23D1 DDX18P1 SERPINB4 NEUROG1 SIRPB2 TLDC2 TRBV6-5 PTPRC CCN4 CLCA4 HYDIN AMER2 ZFP28 NOD2 HTR2A PTGDR CFL1P8 IL33 SPRY1 OPCML GOLGA8N TNFRSF10C SLC26A9
CLUHP3 IGHV3-19 RPS18P1 HMGN1P2 ARG1 KLK8 MED9 ZMAT1 CDC50CP IRX2 TCEAL5 CCL21 IGLV5-37 GRIN2A ALOX5 ABCC9 KCND3 TNFSF10 ZNF141 ADAM18 C3CER1 DHRS1 GUCA1C ZNF254 DDX18P5
RAPGEF5 ZNF625 TMEM232 ST6GAL2 SYTL2 ZNF675 CLEC2D H4C13 ZNF660 ACOT12 VN1R80P CYP2U1 CD164L2 TCEAL7 ZDHHC4P1 KLF3 ZNF79 FGD5 DAZL EGLN3P1 TNMD KRT5 KRT16P4 BTF3L4P1 LEMD1
SLAMF1 MBD5 NECTIN4 ZNF502 ZNF750 STOML3 TRPV3 PRL CCDC33 MRC1 ZNF621 DTHD1 KCND2 IRF5P1 STMN2 VSX2 FUT8 ERVW-1 MBIP LARP1P1 CXCL13 CPN2 DDX11L1 BNIP3P13 JTBP1
SP3 IL36G MTCO2P17 NEUROD4 GET1P1 APLF HNRNPA1P49 TCTN1 PROM1 CEP164P1 BNIPL UBE2D3P3 SLC5A1 WNK3 XCR1 GZMA FILIP1L ID4 CLEC7A DUXAP4 SEMG1 FMO2 PIGCP2 BEND6 RAD23BP2
DRD3 TUBB2BP1 SLC1A3 TYW5 BLOC1S6 DNAJC10 E2F5 MAGEE2 GCNT4 TYROBP COL8A2 NXPE4 PGBD2 PSMB9 TLK1P1 IGHV3-74 DUTP2 ERICH3 MTND1P32 CNTNAP3P5 ABAT VN2R10P TPRG1 XBP1P1 RARRES1
TNFSF11 CYP2E1 BNIP3P27 TACR3 CCT5P1 POF1B EPS15P1 SUSD6 LURAP1 DSC1 ANXA8L1 DUOX1 WDFY2 ZNF626 CD5 RPL23AP30 B4GALT4 MTRF1LP2 MROH7 ADGRF1 TNPO1P1 DCLK3 TVP23CP2 ASB4 LRRC55
DQX1 FGFR2 FAM216B RNF19B SP140 CFLAR DDX17 ATF7IP S100B RTL5 PARD6G VIM2P HMGB1P21 PDZPH1P ZPBP2 SAMD3 FOXI2 BIN2 LRRC37A MAP6 ETV3 BRD7P4 NGFR SELL CUL1P1
MS4A14 OR10A6 L1TD1 HIF1AP1 SIAH3 NDUFB4P10 TMEM167A RHCG IMPG1 OR11A1 SH3GL1P2 HLA-DPB2 PPP2R2B ZNF705EP OVCH2 MED6 CCL8 GABRR2 PABPC1L2A SNRPGP1 GOLGA8K FCGR2B PLEKHG1 CPE HAS3
NIPA2P1 FCRL6 PHB1P2 LRIT3 CSMD2 TNC MXD1 KCNIP1 MTCO1P4 NR4A3 NPAT TATDN1P1 SOX5P1 P2RY4 SERPINI2 GNB3 SRD5A2 NDUFA5P2 UBE3AP2 CCL4L2 SPARC OR2W4P SPRR2E HLA-DMB KCNT2
PPP1R36 DPPA3P2 OR13K1P STRA6 TMPRSS13 ZNF23 FCF1P5 HMSD TREML1 DSE ZNF776 KRT18P7 GPALPP1 TMEM253 CENPC NOL8P1 MTCO2P19 SPARCL1 MAML2 ELAVL4 ZDHHC15 NUP210L ATP13A4 RPL7L1P3 INTS6
OR11H7 MROH2A BRI3BPP1 CDH11 DCP1B ALK ALPK3 GAPT LPAR6 RGL4 RPL7AP10 PRR23D2 ANKRD49 SLFN12L USH2A ARL4C IGKC ADAM20 RASSF10 CYP11A1 F9 TACR2 GUCA1A PCSK5 IGLV1-50
ANKAR MPPE1P1 TEX35 SDR9C7 ROCK1P1 HAL TMC2 SMO BNC1 PABPC5 PTGIS IGLV7-46 RNF38 TRIM69 AWAT1 SPRR1B DPP10 FSBP MTND1P9 AJAP1 ZNF833P ZDBF2 CDKL4 SIRPG MTSS1
BNIP3P16 SRGAP3 ZSCAN12P1 ARL9 KCNA2 HEPHL1 HLA-DRB3 COL22A1 GLRA4 PLEKHA5 CD74 OR52N4 QRSL1P1 OR2A3P ASPN ATP6AP1L DCLK1 SPINK7 ITGAX NAALAD2
